Phenotype: abnormal response to infection
Species: Mus musculus
Database: Mouse Genome Informatics, Mammalian Phenotype annotations of single-gene genotypes
Description: any anomaly in the body's reaction to invasion and multiplication of microorganisms in its tissues, or the body's reaction to components of or toxins produced by pathogenic microorganisms
Identifier: MP:0005025
Parent terms: is a abnormal response to antigen
Child terms with annotated genes: abnormal susceptibility to infection (659); sepsis (18)
Further genes annotated only to more specific terms: 615

Genes whose perturbation gives this phenotype (85):
- 1700016L21Rik (RIKEN cDNA 1700016L21 gene): 1700016L21Rik<Tg(Itgax-HBEGF/EGFP)57Lan>/0 PMID:22615130
- Apoe (apolipoprotein E): Apoe<tm3(APOE*4)Mae>/Apoe<tm3(APOE*4)Mae> PMID:18572164
- Bcl10 (B cell leukemia/lymphoma 10): Bcl10<tm1Mak>/Bcl10<tm1Mak> PMID:11163238
- Bcl2l11 (BCL2 like 11): Bcl2l11<tm1.1Ast>/Bcl2l11<tm1.1Ast> PMID:17618288
- Bcl6b (B cell CLL/lymphoma 6, member B): Bcl6b<tm1Dtf>/Bcl6b<tm1Dtf> PMID:15833813
- Cd36 (CD36 molecule): Cd36<tm1Frm>/Cd36<tm1Frm> PMID:16061696
- Cd3g (CD3 antigen, gamma polypeptide): Cd3g<tm1.1Cage>/Cd3g<tm1.1Cage> PMID:19801521
- Cd44 (CD44 antigen): Cd44<tm1Hbg>/Cd44<tm1Hbg> PMID:12972514
- Clec4d (C-type lectin domain family 4, member d): Clec4d<tm1.1Shoy>/Clec4d<tm1.1Shoy> PMID:23602766
- Clec4e (C-type lectin domain family 4, member e): Clec4e<tm1Tks>/Clec4e<tm1Tks> PMID:23602766
- Crtam (cytotoxic and regulatory T cell molecule): Crtam<tm1Tks>/Crtam<tm1Tks> PMID:19752223
- Ctsc (cathepsin C): Ctsc<tm1Ley>/Ctsc<tm1Ley> PMID:18292580
- Dck (deoxycytidine kinase): Dck<memi>/Dck<memi> PMID:22407915
- Efhd2 (EF hand domain containing 2): Efhd2<tm1(KOMP)Vlcg>/Efhd2<tm1(KOMP)Vlcg> PMID:25092375
- Erap1 (endoplasmic reticulum aminopeptidase 1): Erap1<tm1.1Gnie>/Erap1<tm1.1Gnie> PMID:17277129
- Fcmr (Fc fragment of IgM receptor): Fcmr<tm1Ohno>/Fcmr<tm1Ohno> PMID:22984178
- Gab2 (growth factor receptor bound protein 2-associated protein 2): Gab2<tm1Gsf>/Gab2<tm1Gsf> PMID:17353274
- Hcst (hematopoietic cell signal transducer): Hcst<tm1.1Dnax>/Hcst<tm1.1Dnax> PMID:19332875
- Hrh1 (histamine receptor H1): Hrh1<Bphs-s>/Hrh1<Bphs-s> PMID:12142541; Hrh1<Bphs-r>/Hrh1<Bphs-s> PMID:12142541
- Icos (inducible T cell co-stimulator): Icos<tm1Dgry>/Icos<tm1Dgry> PMID:17549732
- Ier3 (immediate early response 3): Ier3<tm1Mxw>/Ier3<tm1Mxw> PMID:19923449
- If1 (NDV-induced circulating interferon): If1<l>/If1<l> PMID:8974010
- Ifnar1 (interferon (alpha and beta) receptor 1): Ifnar1<tm1Agt>/Ifnar1<tm1Agt> PMID:16148148
- Ifnb1 (interferon beta 1, fibroblast): Ifnb1<tm1Ttg>/Ifnb1<tm1Ttg> PMID:16148148
- Ifng (interferon gamma): Ifng<tm1Ts>/Ifng<tm1Ts> PMID:7561104; Ifng<tm1Ts>/Ifng<tm1Ts> PMID:7908325; Ifng<tm1Ts>/Ifng<tm1Ts> PMID:8892638
- Ifngr1 (interferon gamma receptor 1): Ifngr1<tm1Agt>/Ifngr1<tm1Agt> PMID:9687534
- Ighm (immunoglobulin heavy constant mu): Ighm<tm1Cgn>/Ighm<tm1Cgn> PMID:16272283
- Ikbkb (inhibitor of kappaB kinase beta): Ikbkb<M1Btlr>/Ikbkb<+>
- Il10 (interleukin 10): Il10<tm1Cgn>/Il10<tm1Cgn> PMID:8402911
- Il13ra1 (interleukin 13 receptor, alpha 1): Il13ra1<tm1Twy>/Y PMID:18066066
- Il1rl1 (interleukin 1 receptor-like 1): Il1rl1<tm1Brl>/Il1rl1<tm1Brl> PMID:10940882
- Il25 (interleukin 25): Il25<tm1Dart>/Il25<tm1Dart> PMID:16606667
- Il4 (interleukin 4): Il4<tm1Kopf>/Il4<tm1Kopf> PMID:8384701
- Il9 (interleukin 9): Il9<tm1Anjm>/Il9<tm1Anjm> PMID:11070175
- Irf1 (interferon regulatory factor 1): Irf1<tm1Mak>/Irf1<tm1Mak> PMID:8402903
- Irf2 (interferon regulatory factor 2): Irf2<tm1Mak>/Irf2<tm1Mak> PMID:8402903
- Irf5 (interferon regulatory factor 5): Irf5<tm1Ttg>/Irf5<tm1Ttg> PMID:22431588
- Itgax (integrin alpha X): Itgax<tm1.1(HBEGF)Ktak>/Itgax<+> PMID:20617552
- Itgb7 (integrin beta 7): Itgb7<tm1Cgn>/Itgb7<tm1Cgn> PMID:10898502
- Jak3 (Janus kinase 3): Jak3<tm1Ljb>/Jak3<tm1Ljb> PMID:7481767
- Kdelr1 (KDEL (Lys-Asp-Glu-Leu) endoplasmic reticulum protein retention receptor 1): Kdelr1<m1Btlr>/Kdelr1<m1Btlr> PMID:26438836
- Kdm6b (KDM1 lysine (K)-specific demethylase 6B): Kdm6b<tm1Aki>/Kdm6b<tm1Aki> PMID:20729857
- Klf5 (Kruppel-like transcription factor 5): Klf5<Gt(XB751)Byg>/Klf5<+> PMID:18395082
- Klra17 (killer cell lectin-like receptor, subfamily A, member 17): Klra17<tm1.1Apma>/Klra17<tm1.1Apma> PMID:19075287
- Lgals3 (lectin, galactose binding, soluble 3): Lgals3<tm1Ftl>/Lgals3<tm1Ftl> PMID:16723706
- Map3k8 (mitogen-activated protein kinase kinase kinase 8): Map3k8<M1Btlr>/Map3k8<M1Btlr>; Map3k8<m2Btlr>/Map3k8<m2Btlr>
- Mavs (mitochondrial antiviral signaling protein): Mavs<tm1Aki>/Mavs<tm1Aki> PMID:16785313
- Mcam (melanoma cell adhesion molecule): Mcam<tm1Lex>/Mcam<tm1Lex> PMID:23256918
- Mmp9 (matrix metallopeptidase 9): Mmp9<tm1Tvu>/Mmp9<tm1Tvu> PMID:12581831
- Myd88 (myeloid differentiation primary response gene 88): Myd88<tm1Aki>/Myd88<tm1Aki> PMID:17456769
- Ncf1 (neutrophil cytosolic factor 1): Ncf1<tm1Shl>/Ncf1<tm1Shl> PMID:7650482
- Ndst2 (N-deacetylase/N-sulfotransferase (heparan glucosaminyl) 2): Ndst2<tm1Rls>/Ndst2<tm1Rls> PMID:10466726
- Nlrc4 (NLR family, CARD domain containing 4): Nlrc4<tm1Vmd>/Nlrc4<tm1Vmd> PMID:16407890
- Nlrp3 (NLR family, pyrin domain containing 3): Nlrp3<tm1Vmd>/Nlrp3<tm1Vmd> PMID:16407890
- Nod2 (nucleotide-binding oligomerization domain containing 2): Nod2<tm1Jhgt>/Nod2<tm1Jhgt> PMID:17565376; Nod2<tm1Flv>/Nod2<tm1Flv> PMID:19139201
- Nos2 (nitric oxide synthase 2, inducible): Nos2<tm1Mrl>/Nos2<tm1Mrl> PMID:15777672
- Parp9 (poly (ADP-ribose) polymerase family, member 9): Parp9<tm1.2Arte>/Parp9<tm1.2Arte> PMID:33976210
- Pik3cg (phosphatidylinositol-4,5-bisphosphate 3-kinase catalytic subunit gamma): Pik3cg<tm1Dwu>/Pik3cg<tm1Dwu> PMID:18250413
- Prkcq (protein kinase C, theta): Prkcq<tm1Litt>/Prkcq<tm1Litt> PMID:17182568
- Ptger1 (prostaglandin E receptor 1 (subtype EP1)): Ptger1<tm1Sna>/Ptger1<tm1Sna> PMID:12642666
- Ptger2 (prostaglandin E receptor 2 (subtype EP2)): Ptger2<tm1Brey>/Ptger2<tm1Brey> PMID:17330822; Ptger2<tm1Brey>/Ptger2<tm1Brey> PMID:12423256
- Ptger3 (prostaglandin E receptor 3 (subtype EP3)): Ptger3<tm1Sna>/Ptger3<tm1Sna> PMID:12642666
- Ptgs2 (prostaglandin-endoperoxide synthase 2): Ptgs2<tm1Unc>/Ptgs2<tm1Unc> PMID:17114452; Ptgs2<tm1Jed>/Ptgs2<tm1Jed> PMID:17330822
- Ptprc (protein tyrosine phosphatase receptor type C): Ptprc<tm1Mak>/Ptprc<tm1Mak> PMID:8334701
- Pvr (poliovirus receptor): Pvr<tm1Gbn>/Pvr<tm1Gbn> PMID:17621371
- Pycard (PYD and CARD domain containing): Pycard<tm1Vmd>/Pycard<tm1Vmd> PMID:16407890
- Rag1 (recombination activating 1): Rag1<tm1Mom>/Rag1<tm1Mom> PMID:16272283
- Rbpj (recombination signal binding protein for immunoglobulin kappa J region): Rbpj<tm1Kyo>/Rbpj<tm1Kyo> PMID:17658279
- Samhd1 (SAM domain and HD domain, 1): Samhd1<tm1d(EUCOMM)Wtsi>/Samhd1<tm1d(EUCOMM)Wtsi> PMID:23972988
- Serpina3g (serine (or cysteine) peptidase inhibitor, clade A, member 3G): Serpina3g<tm1.1Arp>/Serpina3g<tm1.1Arp> PMID:22745374
- Setdb2 (SET domain, bifurcated 2): Setdb2<tm1Desr>/Setdb2<tm1Desr> PMID:25419628
- Sh3glb2 (SH3-domain GRB2-like endophilin B2): Sh3glb2<Gt(OST224737)Lex>/Sh3glb2<Gt(OST224737)Lex> PMID:28455444
- Spp1 (secreted phosphoprotein 1): Spp1<tm1Blh>/Spp1<tm1Blh> PMID:11751194; Spp1<tm1Rit>/Spp1<tm1Rit> PMID:10657301
- St3gal4 (ST3 beta-galactoside alpha-2,3-sialyltransferase 4): St3gal4<tm1.1Jxm>/St3gal4<tm1.1Jxm> PMID:18488037
- Stat1 (signal transducer and activator of transcription 1): Stat1<m1Anu>/Stat1<m1Anu>
- Sting1 (stimulator of interferon response cGAMP interactor 1): Sting1<gt>/Sting1<gt> PMID:21098106; Sting1<tm1Gnb>/Sting1<tm1Gnb> PMID:21098106; Sting1<gt>/Sting1<gt> PMID:38860764
- Tbc1d10c (TBC1 domain family, member 10c): Tbc1d10c<tm1.2Psou>/Tbc1d10c<tm1.2Psou> PMID:23109291
- Tcra (T cell receptor alpha chain): Tcra<tm1Mom>/Tcra<tm1Mom> PMID:16272283
- Ticam1 (TIR domain containing adaptor molecule 1): Ticam1<tm1Aki>/Ticam1<tm1Aki> PMID:17312165
- Tlr9 (toll-like receptor 9): Tlr9<tm1Aki>/Tlr9<tm1Aki> PMID:17456769
- Trim6 (tripartite motif-containing 6): Trim6<em1Raj>/Trim6<em1Raj> PMID:35533195
- Tyk2 (tyrosine kinase 2): Tyk2<tm1Biat>/Tyk2<tm1Biat> PMID:16148148
- Vav1 (vav guanine nucleotide exchange factor 1): Vav1<tm2Bbd>/Vav1<tm2Bbd> PMID:10384109
- Zbtb46 (zinc finger and BTB domain containing 46): Zbtb46<tm1(HBEGF)Mnz>/Zbtb46<+> PMID:22615130
- Zkscan3 (zinc finger with KRAB and SCAN domains 3): Zkscan3<tm1.2Itl>/Zkscan3<tm1.2Itl> PMID:34504306
